Organism: Homo sapiens
Source: Harmonizome dataset PhosphoSitePlus Substrates of Kinases
Set type: kinase
Association: substrate-kinase associations from low-throughput or high-throughput phosphoproteomics data
Measurement: association by data aggregation

Genes (3):
MYL12B, MYL9, MYL2

Gene set: MYLK
myosin light chain kinase. This gene, a muscle member of the immunoglobulin gene superfamily, encodes myosin light chain kinase which is a calcium/calmodulin dependent enzyme. This kinase phosphorylates myosin regulatory light chains to facilitate myosin interaction with actin filaments to produce contractile activity. This gene encodes both smooth muscle and nonmuscle isoforms. In addition, using a separate promoter in an intron in the 3' region, it encodes telokin, a small protein identical in sequence to the C-terminus of myosin light chain kinase, that is independently expressed in smooth muscle and functions to stabilize unphosphorylated myosin filaments. A pseudogene is located on the p arm of chromosome 3. Four transcript variants that produce four isoforms of the calcium/calmodulin dependent enzyme have been identified as well as two transcripts that produce two isoforms of telokin. Additional variants have been identified but lack full length transcripts. [provided by RefSeq, Jul 2008] (NCBI Entrez Gene Database, 4638)
Link: http://www.ncbi.nlm.nih.gov/gene/4638
